autosomal recessive intellectual developmental disorder 6
Xenopus laevis, Alliance of Genome Resources disease annotations

An autosomal recessive intellectual developmental disorder that has material basis in homozygous mutation in the ionotropic glutamate receptor-6 gene (GRIK2) on chromosome 6q16.

Identifier: DOID:0081182
Synonyms: INTELLECTUAL DISABILITY, AUTOSOMAL RECESSIVE 6; Mental Retardation, Autosomal Recessive 6; MRT6
Parent terms: is a autosomal recessive intellectual developmental disorder
Evidence codes: IEA electronic annotation

Associated genes (2):
- grik2.L (glutamate receptor, ionotropic, kainate 2 L homeolog): implicated via orthology, IEA based on GRIK2 (Hsa)
- grik2.S (glutamate receptor, ionotropic, kainate 2 S homeolog): implicated via orthology, IEA based on GRIK2 (Hsa)
